Organism: Schizosaccharomyces pombe
Source: Gene Ontology annotations
Aspect: biological process
Evidence codes: IC inferred by curator

Genes annotated directly (1):
- SPOM_SPBC887.17 (transmembrane transporter): involved in, IC

GO term: adenine import across plasma membrane
The directed movement of adenine from outside of a cell, across the plasma membrane and into the cytosol.
Identifier: GO:0098702
Synonyms: adenine import into cell
Parent terms: is a adenine transport; is a import across plasma membrane; is a purine nucleobase transmembrane transport
